Disease: multiple mitochondrial dysfunctions syndrome 5
Species: Homo sapiens
Database: GenCC gene-disease validity submissions
Identifier: MONDO:0033282

Genes (1):
- ISCA1 (iron-sulfur cluster assembly 1): limited (autosomal recessive, Ambry Genetics); strong (autosomal recessive, Genomics England PanelApp); strong (autosomal recessive, Labcorp Genetics (formerly Invitae)) PMID:25539947 PMID:28356563; strong (autosomal recessive, PanelApp Australia) PMID:28356563 PMID:30105122; 1 more
